peptidergic neuron
Danio rerio, Alliance of Genome Resources curated wild-type expression

Identifier: ZFA:0009062
Synonyms: peptidergic neurons
Parent terms: is a neuron
Aspect: zebrafish anatomy

Genes expressed here (2):
- avp (arginine vasopressin): (Adult, immunohistochemistry) PMID:18330923
- oxt (oxytocin): (Adult, immunohistochemistry) PMID:18330923
